Term: tissues, cell types and enzyme sources (part 3 of 4)
Species: Homo sapiens
Database: TISSUES (Jensen lab), knowledge channel; confidence from 1 to 5
Description: A structured controlled vocabulary for the source of an enzyme. It comprises terms of tissues, cell lines, cell types and cell cultures from uni- and multicellular organisms.
Identifier: BTO:0000000
Child terms with annotated genes: animal (15956); organism form (3928)
Aspect: BrendaTissueOBO

Genes annotated directly: confidence 4, UniProtKB-RC, continued:
NLRP6, ARMCX1, C8orf44, CNTN3, MKX, AKR1A1, PSD2, CGGBP1, FHL1, B3GNT4, TCF21, SLC18A1, FAM13A, S100PBP, ETHE1, MPO, MYO3B, FBXO30, ADAM30, GATA2, PAGE1, RHAG, GP9, ARPP21, H4C12,
NOP53, HBA1, BBS7, RBPMS2, WWOX, PTRH2, NSMAF, SSNA1, LRP4, C2CD4D, PNO1, TMCO2, SGCB, TNRC6B, BROX, TMBIM4, NDUFAF4, SLC44A5, CHP1, AARS1, FAF1, KRTAP20-3, CDYL, BMP3, OSBP,
PRECSIT, ZCWPW1, SYT1, ELAVL1, DOK7, PDLIM4, TMEM131, RNF111, CD63, DLD, ATAD3B, YIPF4, FPR3, PBRM1, MCM5, SCGB1A1, ANKRD23, NCR3LG1, PHF19, STOX2, ARPP19, VPS13B, CLEC2B, HORMAD1, NFIX,
SLC6A8, CNTRL, ZBTB1, PLEKHG3, STAT6, MINK1, PITPNM2, KCNK15, LMOD3, NECAB2, CACNB1, NTNG1, CYP7A1, FPGT-TNNI3K, TRIM11, ADRB3, NOX3, TMEM217, ZBTB3, SGPL1, UBA6, HSPA4, TMA16, DERL1, PPP1R3C,
YWHAG, SASS6, NDUFB4, TMEM139, CEP78, PPP1R7, PPP6R3, CTAGE1, BCKDHA, LEAP2, FYTTD1, ENO2, ASAP2, RNPC3, ANKRD13A, ADGRA1, RNF216, HADHA, NPL, NDUFA9, CATSPERB, NPFFR2, CERKL, TFAP4, FANK1,
RC3H1, MALT1, AOC2, SH2D2A, ADORA2A, RNF152, POLR2D, TYW1, UPRT, FH, TAF6, UNC13C, TMEM178A, C1D, GOT1, FAM20B, NR1H4, ZIM2, OPA1, HARBI1, ZNF609, ALG9, TNFAIP1, CCAR1, ARAP3,
CKAP2L, TCFL5, PIGT, IFITM10, EGFL6, ZCCHC8, ATRAID, ZFAND6, TMEM176B, TRA2B, IRS4, STAM, SUGP1, SERINC5, ZDHHC22, VPS39, SOFU1, TLR7, CPM, CDC50B, OCM2, LZTR1, SH3D19, PHACTR2, OMA1,
MS4A2, OR5H1, TMEM212, GALNT14, MSTO1, SOCS6, RAB34, FAM156B, TMEM187, DDX25, UMODL1, CLPX, STK25, FNDC9, ZNF385A, OLR1, CRYL1, LARGE1, CLDN2, SGF29, CHAC2, BSND, SSB, STK32A, GAD1,
AGTR1, HMGCLL1, ZNF669, SHISAL2A, TEX28P2, ERCC3, SETMAR, FA2H, MYL3, LAMP3, MAP10, ELOVL7, SLC5A6, BATF3, MDH1B, SH3GLB1, PIGU, TLR3, CDY2A, PGC, CNTN4, DLG1, GALK2, B4E0Y9_HUMAN, RNLS,
USP38, ZNF223, TOB1, ANO8, LYZL1, LDB1, GNB4, TMEM47, CDH16, FAXC, KLHL22, CSTF3, NRF1, SEMA5B, ZC3H12B, VLDLR, UPK3B, NPTX1, B4GALT4, TEKT3, TG, EDEM1, ABCA6, KAT6B, ATP1B3,
PTPRJ, GDF6, RAD51, NEMP2, KRTAP12-4, SBDS, PROC, KLHL9, DDAH1, MGAT5B, SNCG, ZNF112, GSDMC, AP5B1, CALB1, SLC6A14, TRAPPC8, ASAP3, IL7R, PRPF6, CRYZ, SP1, NEUROD4, TNNI1, E2F8,
RAPGEF4, MIS18A, TRUB1, TNFSF13B, GYS2, EEA1, HOMER1, PMF1, CCNJ, TCP11L1, SHB, ZNF639, SPRN, RILP, GSTM2, NQO2, LRRC15, TARS2, LNPK, PRUNE2, ERAP1, SPDYE2, VRK2, CKAP5, PIK3C2G,
ATP6V0E2, RFC3, TRMT11, TREM2, MAGED1, CALHM6, PIP5KL1, WDR13, SNRPC, ACSS2, CD109, MPZ, TWNK, THSD4, NPAS3, DGKG, GSTM5, ZWILCH, FBLN5, BFSP1, EPHX1, DEDD, HTR1F, PAXX, RABL2A,
ADTRP, TUBG1, PRM2, PLAC9, PHLDA3, STRADA, DDX39A, RPL7, HMGCL, FBXL2, SLC35F5, HSPA2, CDHR1, PIP4P2, ITGA1, VSTM2A, KRABD4, ZNF154, TXNRD2, DNAH8, SCRN2, RPL3, CDK11A, MS4A10, ZNF619,
DNAJC27, AP4S1, CD38, RILPL2, PARP12, TRIM69, BTF3, MRTFB, SLCO1A2, TPH1, KCNIP2, CNTFR, CIB4, OR4M2, MCFD2, SLC22A11, TAOK3, LY6E, B5MC82_HUMAN, POLR1D, DUS3L, ITGB6, CIAPIN1, FOXG1, LRCH3,
ZNF281, RNASEL, ZNF358, PHF1, PGAP3, CST5, AQP10, MAPRE1, OPTN, PLEK2, CHD9, GOLGA5, TMED5, ADCK2, PLK1, HYDIN, NFS1, UGDH, ROR1, CNIH1, PRKX, PDCD10, UGT3A1, TMEM242, ARHGAP30,
MYLK3, SMYD2, KCNK18, MED26, HBA2, HOXC9, TGM4, MRPL33, RPS6, ATE1, E2F3, CDKN1A, DNAJC25, SRP9, ZNF638, SOX2, C6orf89, DMPK, ZNF598, CRIP1, MYT1L, KLHL4, CBX6, GALNT5, H3C3,
S1PR4, MCM2, NLRP1, DLK2, EXOSC10, MEAF6, API5, MIMS2, SYNPO2L, RCHY1, GFPT2, SLC39A13, AAMDC, DACT1, NRXN3, KIFC2, GPR85, USP24, ANXA10, FABP6, SLC25A53, ZNF530, BPIFB4, NCOR1, ZNF2,
CREG1, DCAF16, CTSZ, RGP1, MRPL44, PLCL1, AMBRA1, KRT78, PLEKHG4, SUMF1, ANKRD17, UIMC1, IFT81, DCLRE1B, CAMK2G, WDR24, ZNF506, AGFG2, AIP, DDX3X, ARHGEF17, IGF2R, CCR4, BEND6, PDE3A,
RAB35, IMPDH2, CAPRIN1, TP53TG3C, SMOX, OR1J4, MCHR2, RILPL1, AGRN, CGN, SNAP91, CDC25B, GNAI3, RASD1, ZNF841, CSGALNACT1, TLE4, TECPR2, RTBDN, SP140L, IPCEF1, KCNMB3, TMEM70, FUT5, DNAJC16,
ATG16L1, RAB7A, NR3C2, PCDHA1, RSPH6A, NUP133, C1QTNF1, CSH1, PCGF2, MRPS18A, DYRK4, WDR4, CFL1, TMEM132B, NPM3, CIAO3, POMGNT2, TAF6L, MARCHF9, PCDHB16, BRCA2, CCL8, YDJC, EMC8, UGT2A3,
BACH1, BRD4, RFX6, CORIN, P2RY12, TBC1D13, NINJ1, CCDC124, ILF2, BDH1, ESCO2, CKLF, VSNL1, COA4, HS1BP3, HRG, DGCR6L, TTBK1, PIGF, FIBCD1, AKAIN1, SAMD9L, CRK, LXN, TBXA2R,
CARD10, LARP6, NMRK2, GBA2, FUCA1, KRTAP2-1, ADIPOR2, AGER, GRK3, PHETA2, MCM8, COA1, AHNAK, LZTS1, DEFB105A, ISY1-RAB43, CYSTM1, CD27, GTF3C5, C2orf69, TCEANC2, ZNF524, MDP1, SPINK7, PPA1,
RSPH9, COL2A1, KIR3DL1, OR2C1, TEKT4, FLNA, MTX2, POLR3E, ADAM32, COCH, MARCHF6, PRXL2A, KCNA4, PDE10A, CLCC1, P2RY10, GATA4, POLR2B, TEPSIN, SEMA6C, CTNND1, RBM25, SLC25A43, MCMDC2, CHEK2,
SPINT4, SLC11A1, RAB1A, MET, MBD5, CYBB, KLRC1, GPD1L, RASGRP2, BOD1L1, BCLAF1, TYK2, AFF1, GDF15, NDUFA7, TBP, KIAA0753, UPF1, GALNT7, SPOCD1, MPDZ, C14orf119, OR6B1, ESR2, RRP15,
EMC1, PLA2G4E, YIPF7, SDCBP2, KGD4, CRYBG2, ATRN, ERCC5, FAM161A, FKBP4, ARL4D, LAMC1, DNER, BMPR1B, BARHL1, COIL, DBT, CDC16, SEC16A, FGD3, MATN3, LOXL2, NDUFA5, ACE2, PRSS23,
HOOK1, NMB, RALGAPA1, IGFBP2, RB1, NEUROG1, TRAM2, HIPK2, TMEFF1, PCDHGA10, CASP12, PLEKHG2, COX4I2, KCNK5, NSUN7, EXOC3L2, RIMS2, RPS15, ARMCX6, DOCK7, CSDE1, RPL3L, PRXL2B, CPQ, BRIX1,
PUSL1, CSRNP2, RACK1, ADSL, CENPP, ANKRD13C, TAF1A, ZBTB8A, ZMYM2, DUS4L, VSIG4, FZD3, TBC1D22B, PCDHA9, TECR, MOCS3, TCF12, TMED8, ARL15, GUCY2C, ERI1, MID1IP1, GOLGA3, SPATA31E1, SMU1,
MMP15, FMC1, SUN1, PPP2R5C, CCNY, SLCO1B1, XKR4, ECHDC2, PODN, RAD9A, MGMT, CARMIL1, HMGA1, YKT6, NFIL3, ATP23, MGAT4A, EBF2, IFNA17, CBX2, ENPP1, CDR2, IGSF9, PDZD4, HERC1,
ZNF596, ZNF772, BTN3A3, ADAMTSL1, ABCG1, RUNDC3A, TRPM7, FBXW8, CAMKV, CST9, MYO1H, RRAS2, SUGCT, MLH1, PRMT1, NXT2, PAAF1, IL1R2, DNAJC18, C2CD2L, CLEC4G, DVL1, FOXD4L1, BTRC, SCAI,
TTF2, CHRM2, SLC8A1, ATP2A2, H2BC15, PIANP, TBC1D7, NUDT7, DDX55, KIAA0319L, NFXL1, TSPYL5, SSR3, ANKRD26, HMGN2, CTTN, CNBP, LIN54, CPNE7, ZBTB25, ADPRM, ABCG2, GJB7, SHTN1, NKPD1,
NCCRP1, WDR18, MOXD1, MRPS23, HSD3B7, ELMOD3, CRYBA2, EXT1, STKLD1, JADE2, LRWD1, MTIF2, SLC15A4, ACTR10, INVS, BTD, ATP5MGL, SPAG11B, PCDHGB6, TTLL4, DDN, RTN2, NDUFV2, VKORC1L1, H3C11,
CEPT1, CLLU1, KIFC3, SEC61B, SERPINA3, DNAJB13, PHACTR4, PALS2, ZNF217, DIRAS1, LMO2, HNRNPA1L2, GLYATL1, MMP14, HPCA, P2RX4, CTDSP2, PHETA1, INTS2, ERCC4, DEFB106B, CDCA2, ATXN1, CACNG8, IL22RA2,
PM20D2, CADPS2, SERPINE1, TBC1D26, PDPK1, NF2, HMBOX1, FAM162B, NUP62, KLHDC3, ICAM5, PARD6B, EIF3J, PLK3, TRRAP, EIF4EBP1, SLC29A4, MMP1, RNGTT, C2orf66, PPAN, TMPO, PABPC1L2A, DGAT1, TFG,
PADI3, SLC2A4RG, INSRR, HIF1A, TMEM260, SHANK2, SEL1L, KCTD17, CPLX3, RPL39, DUSP4, CREB3, GRK6, GMPPA, CTBS, SLC30A5, FIGN, EPB41L5, TARM1, AZU1, DACH2, STMN2, DENND4B, TSKS, RASA4,
DCP1B, MYOT, RNASE11, GRAP2, NKX2-5, GPIHBP1, CDK13, TNIP3, PDCL3, MRPL19, GH2, ZRSR2, PAPPA2, SLC29A3, COL5A3, SIRT4, H3C7, IQSEC2, SLC27A1, MRPL41, ANKRD33, PLEKHA7, SNF8, CIPC, NOL7,
IGFBP4, AIMP2, TPH2, SCG2, NBPF3, CRYGC, DUT, CD99L2, CLDN22, GK2, ZNF649, PTRHD1, ADAM10, UBE4B, MMRN1, FGF20, PPFIBP1, SLCO3A1, GPR180, RPRM, TRPC4, CTSC, PUM1, ECH1, PSG1,
LMF2, FBXO31, TNKS2, RND1, ITGAV, SULT2A1, NECAB1, DSPP, RCC2, OR6A2, RAB2A, CASK, CUL5, TP53TG5, CLDN6, WDFY1, MYLK4, CPT1C, DRC9, MYEF2, FLRT2, HEXD, COTL1, KRTAP4-7, RAG2,
IMPACT, RAB6B, PAEP, LIPM, GKN1, VASH1, ENOPH1, GSDMB, PTK2B, RIPOR1, EZR, COMMD6, CFAP68, TRIAP1, ARHGAP32, PHF6, KAT5, CACNG4, ZNF563, TMEM107, GIT2, TM4SF18, FPGS, PRG4, GPR146,
LRRC41, IL21R, HDDC3, RPL8, RCOR2, TRIP12, DES, MRGPRX3, AKR1E2, ZBTB22, CARS1, TYR, USP5, UTS2, CORO1B, RASL12, DDHD2, CAMK2N1, MARK4, RDH10, PYGB, MRPL20, CRHR1, UFM1, BPIFB3,
GPR3, NHERF1, ARR3, PON1, PMPCA, FNDC4, PICALM, NOD2, ICE2, PIWIL4, ZBTB37, S100A9, SRXN1, CCT2, SMAD1, SACS, TPD52, STX5, LILRB2, SCOC, RERG, YWHAH, H2AX, DPY19L2, PCDH11Y,
NRIP1, PPP1R3F, OTOF, SNRNP70, CCT6B, RPTOR, DCAF5, FAM180B, RABGEF1, ROBO2, FARSB, SULT1A1, FGF5, NYAP2, VPS37B, HNRNPH1, ZNF264, IYD, TRIM24, PCDHGA5, MKRN1, LIMA1, DAP, COLEC11, ATP13A1,
ICAM3, RAF1, FAN1, SETDB1, MS4A7, RASL10A, SMURF1, METAP1, TASOR2, MAPKAP1, DUOXA1, MYL1, CNOT1, ZNF580, MLANA, RAI2, APOBEC3G, CLEC16A, NUPR1, DHRS4L2, TTC28, CDY2B, POLM, ACAN, FGD4,
ZFYVE21, PHKA1, DUSP11, VCPIP1, PANK1, ADAM29, TIPE3, SLC45A3, CLIP1, PITX1, LPAR3, DHCR24, ELOVL3, IKZF1, LEP, SEMA4C, WBP1, ABHD18, LINC00862, ZNF32, NUP88, TBC1D30, PEX5, TBC1D2, POLE2,
FBLN7, B7Z8C9_HUMAN, FMNL3, MTMR2, BCL2L10, FBXL5, NBEAL2, LATS2, MMP26, HRAS, ZNF621, FAM187B, GAL3ST2, CLCN6, CRYGD, CMKLR1, C3orf38, SSX4, EPAS1, GPX7, RBM10, DET1, NXF2, TEAD3, CRHR2,
FECH, ACAP1, PRPF39, PDE5A, MAFK, ATOSB, CEP350, ELL, PTPN14, PKN3, PDE4D, HBD, PAIP2B, BPI, RHBDD3, GADD45GIP1, NKX6-2, APLP1, CYP2A7, ZNF343, LAMA3, NUP93, NOXO1, GOPC, CFAP418,
KRTAP4-4, THAP2, PNMA5, PNMT, PACRG, CHMP4B, NUTF2, RNF7, ARNT2, MFAP5, TNFSF9, LIPH, RSPH1, TMEM200B, GPR25, KATNB1, PCTP, TMEM179, SEMA4D, NDOR1, ATP1A4, ACOX2, HMGB2, TAF2, DNAJA3,
ART4, CCNO, ERG28, RECK, GJC1, ZNF221, GLT8D2, BRCC3, PSRC1, SNRPB2, TAOK2, FABP7, TMF1, XXYLT1, TMEM243, NUDT13, MAP3K15, B3GAT3, BRICD5, ENTPD1, TF, FITM2, HNRNPA1, RGS20, INSL5,
KCTD6, MRPS12, GJA4, PXMP4, RBP1, CD1D, SLC31A1, DTX3L, SLITRK3, SERPINB6, FAM50A, GUSB, MED15, OCA2, SORBS2, ZNF788P, ACVR1B, ABCC12, ISYNA1, CASP9, KLC4, C19orf33, CNP, PPP1R14D, SLC29A1,
KATNAL1, KMT2D, ASPHD2, TOMM40, SMDT1, ZNF444, CTSV, DPP4, INTS5, TRAIP, SQSTM1, ABLIM3, ACTB, RHOA, CCDC180, TPRKB, IL3RA, S100A7, CNIH2, LAMB3, FGF7, VPS52, NAIF1, LMAN1, STAT5B,
DHX15, KCNJ1, SPIRE2, GPR20, MXRA8, CYSLTR2, KLHL8, OR2M4, RHOB, TMEM174, SNCA, MOSPD2, TRADD, NEK2, POLR3A, NKAIN2, CHAF1B, ASB16, THUMPD2, ZKSCAN3, SIRPB2, SLC37A2, ECSIT, TLE5, NAA15,
SRP19, STOML1, CHRFAM7A, DDX49, OR6Q1, MTHFR, ANP32E, SLC10A5, ACBD5, GNA11, BTBD8, NLRX1, ISM2, PHRF1, GARIN2, MRGBP, ETNK1, CALCRL, MLXIP, CAVIN4, TCIRG1, HOXB3, HACD1, LDHB, NPHP1,
JDP2, AGXT2, COX16, JCAD, BUB1, UNG, SEPHS1, POM121, APAF1, OSCP1, KCNG3, VASH2, IGFBP6, EIF1B, TAFA2, UQCC4, ZFC3H1, RANBP10, ARMC1, ATL3, ZFP82, PLPP6, RFPL3, CAMK2N2, FOXE1,
MIEN1, ZBTB49, GCH1, APMAP, GTF3C6, OSBP2, FURIN, LUZP2, CHRM3, H2BC18, PPFIA4, CCDC91, ZNF503, CFL2, RAB39A, ZGPAT, CENPF, PLCB1, NDRG2, PRDM16, LINGO1, ACP7, TSPOAP1, RABGGTA, IFI16,
MDGA1, SEL1L2, SCUBE3, CYBC1, NOSTRIN, PLIN1, AIPL1, BIRC3, PDRG1, TACSTD2, NMNAT2, ERH, HLA-B, MAGEH1, SMIM7, FNIP1, PMEL, PPP3R1, MOGAT1, COX15, CSN2, OTP, SOCS3, HINT3, FMO2,
PCYT2, RPL29, CRBN, ZNF274, KIF22, DNAJC2, ZNF707, YPEL1, AP3B2, PSMB1, ADGRD1, GRID2, FPGT, SF3A3, ENTREP2, MBTD1, CENPI, TMPRSS11A, SLC30A10, DCXR, PCDHGA9, NME3, GAGE2D, TRAPPC9, ANKS1B,
APBB1IP, CXCR3, CCT4, CEL, TLE6, HGFAC, SIDT1, KATNIP, THAP12, MTFR1, RBP5, USP6NL, MARCO, ZNF286A, LPCAT4, POLD1, NKX1-2, ZNF415, PIP5K1B, ACTR3C, MUL1, TM4SF20, ZFP14, CLDN9, PYGO2,
SH3GL1, MDM4, HHAT, RINL, ADORA3, PRKAR1B, SHOX, CABYR, DPPA2, MEX3C, FEM1C, CIMAP3, DPYD, TSPAN1, EPHX4, SLC6A18, FGF17, MAEA, RHBDF2, FCGRT, CORO6, NANOGP1, ZNF234, WSB2, SEC24D,
MPZL1, SLAMF6, CNTD1, BANF1, STUM, PRICKLE1, GPR174, MTCL2, FNDC8, CROT, CALY, KRTAP13-4, ZNF28, HCCS, UBQLN2, C2CD3, HSPBP1, SLC9C1, ANHX, EDRF1, TOPBP1, DPF1, SNRPA1, CRLF2, SEC23IP,
LYZ, HMGB3, BIRC5, VPS36, ADNP2, DAZL, CA5B, DHRSX, B3GALNT2, RNF113B, ARL6IP4, SLC2A12, KCNH3, TFPI2, NR0B2, SMPX, RPL7L1, C1orf198, CHRNA4, ZNF449, CD59, MYO1A, C14orf180, COG5, EYA3,
BZW2, TAS2R14, PKD2, FAM20A, CRYBB2, SERPINB8, PCDHGC4, TSSK4, GPM6A, CGB5, KDF1, ZNF620, OTOA, ZNF165, Q02387_HUMAN, CCDC97, GALNT6, PSMB10, CHD8, ANAPC15, ZNF236, ZNF606, MAGT1, CLC, AP5S1,
PARP6, PIGH, CCDC146, NTAQ1, DENND5B, ARMC9, AOPEP, IHH, CPSF3, ITGB1BP2, DHRS12, ODAD3, ZDHHC6, SDC4, CD84, ATG2B, MRPS34, LYPD3, ADSS1, DLX2, FAABTP, NXPH1, OGG1, SYTL5, NTMT1,
KCNG4, CPTP, COL4A3, TIA1, SPINK5, RSL24D1, TMCO6, STAMBP, CTSK, FAM20C, EBI3, GFAP, PROM1, DNPH1, TMEM130, TUBGCP6, DSCAML1, RPS6KB1, MTCP1, MAD2L2, AMPD3, MTMR14, HPCAL1, TDRD9, MIPOL1,
KRTAP13-3, GABRB1, KCNK12, CSGALNACT2, GASK1B, HSD17B1, OPHN1, TFAM, HES4, JAG2, LPAR5, HAUS1, RGL1, KANSL1, SELENOM, ACSM2B, SPRY3, TRIM5, NIPAL3, ITGA2B, BPIFA1, ACSL4, CYP1A1, MCC, TENT4A,
AGPS, ALKBH4, MYF5, CYP4F12, DKFZP686D09174.1-001, KPNA4, GABARAP, LRRFIP1, CS, HDHD2, TCEAL6, G0S2, C11orf87, AP1AR, SARS2, MESD, AP3M1, FZR1, SGCD, SLC16A5, VPS33A, SPG11, ATP6V1C2, STOML3, PHF20,
CSMD3, PIP4K2A, LMO1, HPGDS, TOMM34, SENP3, RNF138, HTR5A, ZNF764, SLC22A17, SET, TMEM161A, DEPP1, PSKH1, NPC1L1, ARL13A, NRIP3, TADA3, CDC50CP, TMPRSS9, PRDM9, RGL2, KCNRG, CALML3, VPS37A,
H3BPX4_HUMAN, PIGP, RET, CLASRP, PCBP4, KRTAP21-2, ATOH8, ZNF419, ASH2L, HEYL, RNF183, HMOX1, CHGB, FCRL2, TEX22, KRT32, BUD13, ARHGAP29, POTED, MSRA, GTF3A, LIMS4, SPIN1, NUDT9, GNA12,
NIPAL1, MYCT1, FOXF2, ZNF570, IQGAP3, KLHL15, SLC12A2, YTHDC1, ZNF485, KCTD12, PEBP4, PCDHGB7, RPP38-DT, PIAS4, CCNYL1, ZNF37A, CNDP1, POU6F1, GFM2, PRMT7, ACTN4, CCDC137, PKDREJ, RPS6KA3, KRT10,
TMEM14B, APOBEC3D, CYS1, HORMAD2, CHODL, FAXDC2, COX10, L3MBTL1, OLAH, SFXN4, SEL1L3, OPRD1, RAD23A, MTUS2, NDUFAB1, LYZL2, PCSK6, TFR2, PDGFRA, SYT14, ENY2, ELOVL1, INTS6, QTRT2, DENND6B,
POU3F3, VAMP4, ECSCR, PSMB7, CUL9, USP1, H2AC11, ADM, SERPINA4, SLC22A5, MICOS13, DUSP18, DECR2, HTRA2, CDKAL1, ASCL4, KRCC1, STK16, ASTE1, CAVIN3, NDUFS7, ZMIZ1, GRIK1, C1QB, CACNG1,
MCOLN1, BCL2L12, KCNJ16, ATPAF1, ALPK2, PRSS50, SLC17A9, RPL36, PODXL, NXT1, TGFA, PLLP, SUPT3H, SEC61A1, SEMG1, ETS2, EDEM3, TBCCD1, MLL4_HUMAN, STRAP, BICDL1, HRC, INO80B, MACIR, STK39,
MON2, CA1, CRH, RFTN2, TOR3A, ZCCHC17, SLC13A5, EXD3, UGT1A8, ABLIM1, RAD1, BORCS8-MEF2B, OR8D1, ZNF197, PRSS58, AFAP1L2, SERPINA1, GSTZ1, IRF6, S1PR2, TTC9, FGF19, H1-0, RNF4, CBFB,
SETD9, ITLN1, UTP6, TEX28P1, ZNF526, ARRDC2, EDAR, LYSET, AGBL1, PPID, RAB4B, PRSS1, DGCR2, AP1S3, TTC9C, GARNL3, TBC1D14, EMP1, LRPPRC, SCNN1B, VWA3A, MAP3K2, GNPDA2, PCYOX1L, F10,
DRD5, C3orf18, SLC16A4, H3-5, SCML1, KLF17, KRT38, ARL11, PAPSS2, TOX2, DSG4, MYT1, MAPRE2, POLG, ARHGAP19, NANOS1, PRSS33, SURF6, EEF1AKMT1, MOSPD1, ITSN1, ZNF574, IDO1, PRPF40B, SLC40A1,
SMS, MAGED2, SNAI2, ESS2, TMEM92, DCUN1D4, POLR2J, GAS6, WDSUB1, TASP1, PTGES, VSIG2, RAMP3, GMEB2, CDC14B, SGCA, GPAT4, TRIM22, ABHD17B, FABP4, CDK10, SAG, CEP250, SMPDL3B, TAC3,
SLC6A15, HDAC3, ZDHHC2, SNX7, IKZF4, SLC25A20, HSD17B6, GRIN2C, KIF9, HRH4, TMPRSS11E, DTX1, SDCBP, KIF13A, ARL1, DNAH7, SMIM13, SIGLEC12, PATE1, RPS14, RRM2, U2SURP, C1orf210, DNM1, GPR176,
PKMYT1, TFE3, CEP95, TMEM35B, ZNF654, CASQ2, TXNDC11, PRSS38, TNFRSF1B, MTMR8, SERPINF2, CYGB, INSR, BIRC7, MIA, FAM114A2, APOBEC3A, CDH12, DPP7, ZBTB14, TMEM219, DCUN1D1, STAC, DMAP1, FCMR,
GNG2, PNPLA6, SRPRB, ZNF653, HPSE, ASB15, DPYSL2, PPP1R36, SVOPL, PTGS2, NCK1, ZNF7, DPY30, TUBB6, TRMT10A, DCAF7, GBP1, GAREM2, DERA, GJB5, TDRD12, AKR1D1, QTMAN, DENND3, NTSR1,
RFFL, SLC25A21, MCAT, MPV17L2, MAL, PDE6H, CADPS, PTGES3L-AARSD1, MCM7, ZNF709, NUDT14, TMEM134, SPMIP4, CLN6, ANKZF1, PLSCR3, MNS1, TMEM50B, CYP4F11, INPP5D, KDM6A, LDLRAD1, NFATC1, BMP7, CACNB3,
PDX1, VTA1, CYTH3, CREB1, CREBBP, ILK, DOCK3, ZIC1, TGIF2LX, CBLB, CHST5, ITSN2, ACTL7A, MED21, MLC1, RAD52, SUGT1, GID8, BCR, COMP, TACR2, NLRP10, UBE3B, DAZ1, JPH3,
BRAF, HTR1A, LHFPL3, DHX58, ANAPC11, SMIM12, PPP3R2, VAT1L, CES3, QKI, MYCN, RRP8, GDNF, TYSND1, LRIG1, CEP170B, PHKA2, B4GALNT2, PSMD10, ALDH16A1, DEFB104A, MUC13, SLC25A23, LIF, HAPLN3,
PLSCR2, DDX23, OASL, NUB1, SNX3, DHTKD1, SLC22A2, RBMS1, E2F2, RTL4, FBXW4, RAP1B, APRT, S100B, PRSS27, ID1, USP31, GBA1, MPHOSPH10, RARRES1, UAP1, KRT34, FOXR2, SBF2, LPIN2,
DEPTOR, UFSP1, CCNA2, ERO1B, PIH1D1, RASGRF2, RIN2, GIT1, MKRN2, ABT1, CHRM4, RANBP17, MR1, PSMA2, ZNF354A, SLC22A8, OR10A4, PHF3, HSD17B11, SYNE3, ELAVL2, DEFB108B, EXOC1, SIVA1, CTSO,
ANGPTL2, TMEM121, BTNL9, RCBTB1, CHMP2B, NTS, ANTKMT, ALX3, GAPDH, STK3, GPRIN1, UQCC5, SFXN3, U2AF1L4, STMN1, DKFZP666M039.1-201, RNF130, ZNF550, DGKZ, AHR, MATN4, TAAR1, ITPR1, UGT1A1, ZC2HC1C,
COMMD2, UPF3A, CDC27, CCL20, DOK5, CDH4, PRKAG3, SLC35G3, KAT2B, HAO1, GSKIP, PFAS, ERVFRD-1, ZNF324B, IDH3G, ZNF814, CHKA, NCBP2, ZNF487, RBM22, ITGA5, TNRC6A, CHD7, FCRL6, B4GALT7,
HNRNPL, RAB11FIP5, ATP13A3, SLITRK2, GRSF1, ZNF3, MAF1, WRN, FOSL2, PLPP7, ATP11B, CNNM3, ZNF664, CALB2, PRICKLE3, ADAMTSL3, ZNF704, ACAD8, CASZ1, SNX17, IL5RA, DNAJC22, HOXA5, NDRG4, ZNF385D,
IMP4, OGFRL1, PLRG1, TSC2, LGALS9C, NDUFAF7, CPXCR1, TSLIG2, LIME1, DDX46, P2RX1, TSEN2, SNAP25, MMD, GRAMD4, MLH3, ERBB2, PFKFB1, TMED1, MYOM1, MEPE, AVL9, E5RGE8_HUMAN, RPS27A, RNASET2,
CNR1, PKP2, PNKP, MED20, CAP1, ADA, CYP2C18, ITPKC, STARD3NL, GLS, C9, CTTNBP2, INIP, FASLG, ANKAR, SPRR2E, GPR88, BTBD7, TRIOBP, C10orf90, ALAS2, TICAM1, NLGN4Y, SPG7, ECHS1,
MARCHF1, NASP, REL, TERT, SREBF2, UBXN6, GOLGA8A, RRAD, GRIK2, CTRL, ACD, FGFR4, GABRR1, RNF126, RAB24, PRPSAP2, SPTLC1, GSTK1, METTL13, VPS26A, PLA2G4F, GRP, ELFN2, RASSF2, SLC6A19,
BDH2, KLK5, PSPH, FLT1, PUDP, KRTAP9-4, OR13J1, SPRR1A, RASGRF1, SLC22A14, FOXP2, TMEM198, BCL11B, NBPF9, HECTD2, SMIM20, NDST2, DKKL1, PLS1, POPDC2, SOX6, CRISPLD2, RPS15A, KDM3B, TMEM263,
SQLE, KLF8, ASGR1, DMRTA2, MED10, ZNF285, PROZ, FFAR3, KCNH2, CXXC1, GLRX5, JAGN1, POLR1G, FGF10, LIMD2, ANXA4, ZNF182, ARL2BP, FANCC, GRK1, SDR42E1, IKBKB, OSBPL11, SMARCD1, OR10A3,
ZBBX, TM9SF3, CXCL10, IFT74, CRIP2, TTC17, PLEK, PMEPA1, PLEKHO1, DEFB107B, CNOT11, NISCH, CLDN12, ADD3, PAPOLA, PMPCB, RHOXF2, CLUH, PPWD1, HEMK2, ACSF2, TADA2B, TMED2, GRIN2B, ASAH1,
INPP5B, TPST1, TTC7A, TMEM63C, MUSTN1, SULT1B1, NOTCH2NLA, TPSAB1, OBI1, CWF19L1, DNASE2, CCM2, MSI2, IL20, CD46, BRINP2, PLA2G3, PRRC2C, FUS, MCM4, KRTAP5-10, VBP1, AMIGO1, BICD2, FIMP1,
PTCD1, MYH9, RNF14, STT3B, SPTAN1, RBM26, PRRT3, ACOX3, NXPE3, GCA, ACSL5, CELA1, LRRC59, IVL, TMED7, ESPN, STON1, TBC1D3, KLF6, AASS, DDX54, EPOR, NARS1, PLCG2, GPBP1,
P2RX7, ZNF41, NKAIN1, PRDM8, TRIM63, GALNTL6, LONP1, LAS1L, ACADL, HYI, HK1, IL7, RBM4B, SKA3, ASAP1, TXNDC17, DTNB, IGSF21, OCRL, FKBP2, ZNF777, TMEM68, ASB12, PLK2, KCTD14,
PDHA1, SH3BP2, GPRC5C, CHD4, KRTAP12-3, CHRNA10, CRACR2A, MFNG, CNR2, UBR4, POU1F1, NNT, PCDHA4, UQCRH, MT-ND6, CD14, MBD6, ZNF571, CSNK2A1, ARL4A, SPATA25, TTC21A, STX8, KRTAP25-1, CD300LB,
AKAP13, NMUR2, TGFBR3, ORC2, SLC35E3, NBN, POGZ, UBXN1, TXLNB, MTRES1, DCPH1, TNFRSF25, LINC02691, BRF2, EIF4B, KLHL25, ZNF776, SPRTN, DAB2, ABHD17C, SORT1, ZNF16, NAAA, GLIPR1, NRBF2,
CTXN1, C1orf56, FRK, PTPN23, WDR93, ERN1, SPZ1, PTH1R, PSG5, C19orf18, IL38, RFLNA, ANKRD1, BPGM, LGALS1, ATP5F1C, DHDH, SHANK1, ABCB5, GPR82, PPP1R27, COX18, APOA2, WSCD1, ATG9A,
ABHD15, PRKAR2B, TIPIN, KRTAP10-5, ATP6V0B, RSPO3, EIF2B2, VIT, BNIP3, KDM4D, DOC2A, PPP1R3A, PLA2G4B, SMC5, SAMD11, ZFAND3, MYO10, LHFPL5, SLC20A1, HAS1, SLC2A9, GPATCH11, KRT17, PLAC8, HAUS8,
MYO15A, LYSMD3, CUL2, SEZ6L, GRID2IP, TNNC1, S100A12, TBCK, VNN2, ZNRF4, P3H4, GAP43, PGGT1B, SERPINI2, RNF31, WDR83OS, UBL4B, NUS1, GRAMD2B, LIG4, ELFN1, GPR26, PAIP1, HIPK4, MRGPRX2,
ZPBP, PEX6, ENTPD5, LCOR, HSD11B2, AKIP1, AMBN, NGLY1, SETD7, APOC4, LRRC45, ITGB4, SPANXD, TRIB2, PTH2R, ACADSB, DUSP6, SLC35A5, MMP20, PGLYRP4, HIC2, ALAD, GINS2, ZMYND19, ZSCAN16,
POMC, ATN1, MICU2, LRRN3, HTR3C, IRAK2, HPGD, DDX19A, HMGB4, ANAPC5, SFN, PMVK, KRTAP19-2, ATP6V0E1, MGAT4C, RFT1, RGS22, CDT1, A2ML1, RAD18, MB, SMG9, ARB2A, SEC31B, PATZ1,
AIMP1, TCF25, POMT2, CA11, PLEKHH1, PARP11, ZNF683, ZNF263, ANGPT2, PCGF6, COLEC10, SLC35A3, UBE2E2, TOP1, TAB2, URGCP, TNRC18, POU2AF1, LAMB1, ZW10, EFR3A, MYOF, CLMN, SCARB1, SYNJ2BP,
SPPL3, ACAD9, ISOC1, CARD14, EGFLAM, EVC, CDC20, ENOSF1, KRTAP5-5, SLC66A1, TECTB, DYNC2H1, ELAC1, GALR3, RFC4, INTS4, ECT2L, KIAA0232, PTGER1, LGALS9, ABCG8, PA2G4, OPRK1, UBE2O, PPP1R16A,
CHST12, TPCN2, FAM186B, SPP1, OR10S1, ZFHX2, STAR, DGCR8, ADH5, CXCL11, PCDH17, LUZP1, FLAD1, SETD2, U2AF1, CHRNA3, NKX1-1, INTS9, STT3A, MACF1, IRAG1, APOBR, CEP85, PIGZ, ATXN7L3,
CALCB, TREML4, DNAH11, CLIC6, TMIGD1, POSTN, TRAPPC6A, MYD88, DHX30, RGS1, HTR3A, NT5C2, SNRPD1, STX19, TAF12, ZNF195, CPSF7, H3BN98_HUMAN, SFRP4, MYO1C, FTH1, ZNF543, SIK3, ARHGAP27, ZNF793,
SUCNR1, NUFIP1, CELA3A, NXF2B, SENP7, TNFRSF1A, CEMP1, KCNH1, RGS9, ASIC3, ZNF556, HHIP, DNAJC6, CTXN2, NCAPD3, TMEM196, AK5, TRIM33, LILRB1, RALGAPA2, CALCOCO1, CARM1, CD44, CSNK1G1, YAF2,
ESYT2, NQO1, SNRPD2, SLC6A12, LAPTM5, HDAC2, ZNF469, MMGT1, NIN, GSR, ZNF566, NCBP3, ZNF747, AMPD1, CLEC4E, PNPLA2, KATNAL2, SLC16A14, ARHGEF33, LMNTD1, VIPAS39, GPR37, ADCK5, ENKD1, H3C2,
RBCK1, FGD5, EPHB2, ILF3, ZNF335, HID1, RINT1, STARD3, OR2L2, SLC16A7, ARL4C, SLC25A2, SDS, CA5A, CCL27, SDHAF3, ZSWIM8, STARD7, UROC1, MAP4K5, AP3B1, OR4K1, DNAAF5, KIF16B, ZC3H15,
PER2, RDH12, MED23, KRTAP2-2, ASIC1, CCHCR1, SERINC4, TGIF1, PSMB6, UBE2U, ALDOA, KIF20A, LY9, MRPL42, SLC36A2, UBE3C, GAN, CFAP221, PKHD1, MAP3K7CL, CEACAM1, IPO9, MED19, ZNF79, SLN,
H3C6, ADAMTS20, BCL2L14, ST8SIA2, GPD2, LARS1, SNAPIN, PLIN5, KIF24, SELENOP, ABI1, NONO, USP33, AGT, FOXJ1, RTF1, NEK5, RHD, ATG4D, ANKRD37, ANKRD46, NIPBL, PAK6, ZNF440, MYLK,
POLD3, CDK3, ENTR1, CA13, SLC28A3, RPS21, MGA, FZD2, EBF1, MAMDC2, DUSP8, COQ4, SMN1, TMEM50A, PHAX, H2BC14, KCNH4, AP2A2, ZNF497, NDST3, DHRS7, C16orf54, L3MBTL3, FAT4, PIP4P1,
DCN, ZDHHC8, THEMIS2, ZFP62, PI15, PIGM, H3BM72_HUMAN, SIPA1L2, PLPP5, GOLGB1, AP1M1, SCGB1D2, SQOR, HSDL1, GPR65, ZNF30, GPR160, PARP15, PRELID2, ZNF626, SFXN5, IFNW1, CYP4F22, EIF5B, TMT1A,
KLRG1, CCSAP, RSAD1, CD99, PCSK9, DHRS9, SEPTIN5, ENPP7, ZBTB8B, NR3C1, SCAF1, VASP, CCDC9B, LOX, LY96, HSP90AB1, HMX2, SATL1, PCDHA7, YTHDC2, GDA, MYH13, ATG3, KRTAP9-2, DQX1,
MS4A4A, RAB11FIP2, H2AC20, ZNF134, GPR148, GDPD1, FOXA1, ACO2, SYK, MDK, NCALD, RCC1L, PTOV1, POGLUT3, ATP6V0A4, TELO2, ADGRL4, DMD, CALD1, NCKIPSD, RFTN1, CAPS2, NSRP1, DDI2, F2R,
WDFY2, SMIM29, SSX1, PROK1, SFXN2, ST7L, SNRPD3, ANXA1, DMAC2, LGALS12, BTN2A1, KIN, AKAP8, CTDP1, ZNF438, SPPL2C, HEXIM2, CTSB, PRRC1, PSMC1, CYB5R3, PPDPFL, VPREB3, WFIKKN1, PTX3,
DENND2C, PHYHIPL, PLA2G2F, NT5DC1, TET3, BEX5, TRAFD1, CHRNA6, RRAGD, IFNA2, UNC45B, ZNF235, HSP90AA1, YPEL4, LNX1, UBE2G2, SUPT4H1, ZMYM5, SCFD2, KLHDC1, TCP10L, HOXA7, TRPV2, MCL1, SUFU,
MAD2L1BP, NOP56, DLGAP2, PCIF1, SPOPL, PLD1, MTMR12, CREM, CHMP2A, FANCI, KLHL24, IRF3, SIX5, SUZ12, EPG5, KASH5, UBA3, SPATA20, OR4F6, RIC8A, ACSM2A, RSPRY1, ATP10A, APPL1, DMP1,
EYA2, KMT2C, IL17RC, HOOK3, SORCS3, MRPS33, APOL5, GYG1, CYB5D1, DBF4, LIMK2, ZRANB2, NUDT8, ITIH1, TRIM65, HTR4, CT83, CLEC4A, CCDC22, ACVR2A, SMAD3, PTCHD1, CIAO2B, HOXB7, SLFN12,
IFT38, CRISP2, UBE2V2, SYF2, TYW2, S1PR1, CLCF1, GTPBP10, VAX2, ITPRIP, FGL2, DUSP23, FOXB1, ZFYVE1, CAPZA1, PHOSPHO2, JAK1, OTOGL, OR51E1, CUL4A, EPB41, RNF166, PAOX, RBBP8, TMPPE,
GPR55, SHMT1, C6orf62, FBXL15, HEBP1, ALG3, MUC7, BACE2, TBC1D32, TOMM5, LDHD, NAA38, PPP1R15A, PLXNB2, SLC25A42, EPHA4, VPS26B, PANK3, SBSN, RAB39B, MAGEA2B, SEC23A, CYB5R5, SLC43A2, RHNO1,
ALAS1, USP46, PIWIL2, KCTD8, DNMBP, MRRF, CFP, PARS2, FRMPD3, AKAP8L, KRTAP5-8, FCGR3A, CCDC50, ARID4A, PPIL2, SFRP5, DNASE1L3, KCNAB3, EAF2, E7EQL1_HUMAN, C1QTNF9, LSM6, PRKRA, DTX2, GNG5,
TUFT1, TBCEL, CMKLR2, EPHX2, POMGNT1, FKBP1A, KDSR, AWAT2, INHBB, ARPC4-TTLL3, KRT75, ADPRS, GALNT18, NOMO2, OPRL1, BCL7A, NDUFB10, FIGNL1, ENG, LRP1, SMCP, HNRNPR, BEST1, ZCCHC2, COL24A1,
APLP2, TSG101, MAGEA11, DHRS11, PDCD7, CDC14A, PTPN2, CEMIP2, HUWE1, ZNF836, E2F5, RIPK2, ALG10, ALDH1A2, SLC35G2, ZNF500, SEZ6L2, SDF2, ARID2, SLC25A25, POF1B, NDUFV3, HSDL2, GTF2H1, RPP14,
C1orf116, PCDHGA12, HOOK2, OR52E8, FBN3, ATP6V1H, PARP16, AMZ1, EFCAB14, TOX, RALYL, KCNC2, EME1, PLAAT4, SMYD1, RPUSD2, TMEM266, SPIDR, BAZ1A, XYLT2, RAB9B, KRTAP5-2, IGSF9B, ALMS1, RGMB,
ZNF430, KPNA2, TEAD2, CPD, EHD4, ETV6, SLC10A1, RIC8B, LIPE, FOXR1, CALHM2, GPR155, CABP5, GEMIN8, CSPP1, DUSP26, GPR68, CENPS, OAZ3, POU2F1, RRM1, INTS12, E9PME8_HUMAN, VPS35L, CREBL2,
CCR7, RASEF, PTPN3, ZNF679, GSTT2B, MYPN, INHBE, RCVRN, CFDP1, COMMD10, DENND1B, LACTB, EEFSEC, BIN1, HIGD2A, SHISA2, AMACR, DNAJC4, SNX31, KRTAP8-1, STK38L, G2E3, COX6A2, ARHGEF12, SURF2,
RASSF6, BAALC, ARHGAP33, SGO2, PLXDC1, LYNX1, KRTAP19-3, PPHLN1, GPR87, CALHM4, USP22, SEPTIN7, CASP1, ADGB, HTT, PACC1, NKD1, RP1L1, ANGPTL4, HSD17B12, SCRN3, IFIT3, NOXA1, PFDN1, HELQ,
INSL3, TMEM231, KRT12, TP53INP2, TOM1L2, PYY, RAB1B, LTBR, MSR1, CTAG2, ELF5, PARP4, PTBP1, SCGN, FMOD, DLGAP5, TRIM16L, SERPINH1, CANX, ICAM4, ALKBH5, FRAT2, COPA, DAPK3, DROSHA,
GYPC, ZNF318, FAM107B, EPPIN, CASP14, CTSF, NEURL1, MSMO1, UBR5, MICU3, ZBTB20, ATP13A5, SYNPO2, SLC41A3, CCDC28B, HERC3, ATXN1L, KRI1, BCHE, HSPA4L, GNRHR2, VPS33B, UBXN2B, PROKR1, CDK8,
BOC, RMI2, TGFB1, GHDC, EDEM2, NELFCD, ACOT12, NR4A2, PHIP, SEMA3G, TAF5, SLC23A2, ALG1L1P, SDAD1, TRAM1, RIN3, RPL7A, MAD1L1, GABRA2, AGPAT2, YWHAE, RAP1GAP, GFER, RHOT2, DOP1A,
EID3, SKA2, PRRX2, HNRNPA2B1, MTFMT, SCN4B, MTO1, GPR27, IL4R, EVI5, PSMD5, KIF19, RBBP7, ZNF205, CEP120, C2CD4C, FBXO40, APOOL, METRN, CDCA5, MRPL53, CEBPZ, EDDM3B, ALOXE3, MTMR7,
FLI1, TTBK2, KRT74, SEMA3F, RUSF1, POU4F1, ZNF608, TMEFF2, SIX3, SRPK3, SH3BGR, POU2F2, PPP1R3B, PCMT1, HCN2, AHSA2P, SLC67A2, ATP2A3, ATP1B2, SCARF1, PUS7, GOLT1B, KAT6A, PRKAG2, SESN2,
IL17RA, ACSL3, ZMYND8, PPIP5K1, RNF133, SLC7A9, RCBTB2, AMPD2, ADCY9, FRMD5, C1QTNF7, LRRC49, GRIA4, GDPD3, ZNF333, FIBIN, GPC2, CBLL1, VAV3, FZD5, MAST1, MGLL, SARS1, CASP4, MEF2D,
CHMP1A, TMEM164, EHMT1, YWHAQ, SLC2A10, MCMBP, UBASH3A, ZSWIM4, MCM3AP, PTBP3, RPS10, DKC1, INTS7, SPCS2, TXNRD1, CAND2, KCNAB1, Q2LD45_HUMAN, BDKRB2, GPR173, ORMDL1, P2RX3, PCDHGC3, EPHA7, CENPC,
CAMK1, SETD1A, ZNF527, PANX2, TMEM106C, RSF1, RGPD8, CACUL1, PAX5, SHROOM2, IRAK1BP1, EFCAB3, SFXN1, SCN9A, MANEA, SMC1B, KRTAP19-7, TOE1, SLC39A8, PGAM5, KHDC4, MEAK7, DBNDD2, CHST10, CLDN11,
COQ9, PSMA7, DIDO1, GPC6, PKIB, CAST, LRRC38, SLC10A3, NFATC4, PLN, AMDHD1, SEC31A, ADH4, COL6A1, TNC, ZFAND2A, EIF2B3, CETP, HOGA1, TMBIM1, WEE1, MYDGF, MROH7, ENGASE, BCKDK,
LAMTOR3, TM6SF1, SLC25A31, ACSM3, MYL12B, MAP1LC3B2, KCNH8, PSTPIP1, NAT14, CST1, PRKD1, IMPA2, CNOT2, GTF2A1, PDPR, SLFNL1, FKBP8, TNN, GPX3, DAPL1, STARD10, TMEM17, EPB41L1, IL20RA, XIRP1,
FGF12, NUSAP1, HTR3B, STX3, SOX8, UBE2L6, TUBA1C, QRICH1, JPH2, ARL6IP1, TMTC3, TEKTL1, HBZ, CCDC40, ADGRV1, HSD17B7, HDAC6, ZNF26, KLRC2, ATP5MC1, GFPT1, ATP5F1D, PCCB, TMOD2, SPA17,
CD1B, AKR1B10, PAM, TBC1D22A, PBX4, ZP2, SLC5A9, TENM3, ZSCAN30, PHC3, HHEX, SWAP70, GAD2, ZNF703, SAMM50, FABP1, H1-10, OTULIN, KIF5A, DEFB1, DHX8, GDPGP1, TIMM9, SPICE1, HOXA9,
GRIN2A, CLEC2A, MRPL32, FKBP3, CRYBB1, NKX6-1, ZNF398, BCAN, E4F1, ZNF567, CBR4, GIMAP6, SEPTIN14, PCDH9, AFDN, CAMP_HUMAN, LGALS7B, SLAIN2, MAPK8IP1, H2BC10, PORCN, TLN2, UNK, PTTG1, AUP1,
CSAD, IFNA4, PIM1, UBE2J2, RBM19, MOGS, TIPE1, KLF5, TMEM183A, MEIOB, PCDHB15, BRD8, ABI3, SDC1, CNKSR1, MICAL3, THOC3, RASGEF1C, KRT83, TOR1AIP2, TLX2, ZNF33A, MUC17, POLI, TCOF1,
NSD3, F13B, CORO7, ZNF785, NEK9, MEFV, ALDH7A1, SNED1, CYP19A1, USP45, PAIP2, CABIN1, CRYAB, KCTD16, PNMA3, POLR2C, ADGRB3, LEFTY1, ARNT, UPF2, MRPS18C, CPSF1, BNIP3L, LYPD5, AKT2,
NOX4, DNAAF6, HTR1D, ZHX3, ZNF214, STIMATE-MUSTN1, LGALSL, KISS1, CDCP2, SLC12A8, NAA10, ESF1, USP28, NEU3, EGLN1, NOLC1, SNRNP48, ST6GALNAC3, HUS1B, RNASE13, CAPN11, SYNCRIP, TAFA5, ZNF180, TNNT3,
RFX8, GMFG, ZNF528, RGS21, XIRP2, DECR1, TRIM68, TDRD1, MARS2, TDP2, FAM184A, PHF12, TGFBR3L, ZNF713, REPS1, RPLP2, NOVA1, COA5, PSMD3, DPY19L3, SPMIP8, IGFBP7, ATP6V0A1, PPP1R21, TRPM3,
CINP, ANKLE2, THRB, CLTC, ATP6AP2, ITGB3, ABTB3, BARX2, TXNIP, RHBDD1, ST8SIA3, RPL10A, SPIN4, COL4A5, TNFRSF11A, VPS41, NTRK1, LRTM1, GIMAP5, SETX, LRRTM2, TAF1L, BBS12, ZNF397, TMT1B,
RNF10, MS4A1, SPRED1, OSBPL10, NFE2L3, TPGS1, PIDD1, TMEM170A, LRRC25, GEM, PTGIS, MGP, ZNF287, COL4A6, WASHC2A, TIMM22, PPP2R5B, MLF1, NR2C1, TESPA1, CLDN19, NAPSA, ITGAM, ALG11, CDCA4,
MTFP1, J3KTN4_HUMAN, MFSD8, IL1RAPL1, HTR2A, ALDH1A1, TMED4, CEACAM3, QDPR, LINC02903, DCAF11, KCNQ3, COMMD4, SLC25A46, CDK1, ID4, ANGEL1, CACNA1E, H2AC18, NID1, PDE1B, TMEM205, MAGEF1, TLL2, PAX1,
RAPGEF3, SNX15, MECP2, TPPP3, RPN1, B4GALT6, MT-CO1, TMEM230, SMN2, BPIFA3, MAGI3, MED14, SMIM10, CACNA1D, OR8B8, ZNF804B, C2CD5, PYROXD2, ATF6B, JAML, ADCY1, FMN1, PBLD, HSD3B1, FXR1,
ADIPOQ, XRRA1, PRICKLE2, CREG2, CHURC1, B4GALNT3, COL6A2, CCDC116, CXCR6, CASQ1, LTC4S, THAP4, HAUS3, MIGA1, RAB33B, PLCXD1, SERAC1, DEPDC4, NOTUM, GFRA2, IL37, BTG1, VWCE, KIFAP3, DPY19L4,
PRAF2, DSE, SRSF12, TBXAS1, CNPY2, KDM4A, C1QTNF9B, GLIPR1L2, CALCR, EIF4E, CHST11, SRP54, HOXC13, SLPI, DUSP9, SFPQ, TUBA3E, FRMD4B, DELE1, HSF4, ZNF800, TDRD10, LYPD2, RCN3, TMEM86A,
GABRA1, AMY1B, SUSD5, NDUFS5, EI24, SYCE2, CSNK1A1, OXT, DHRS1, PPARA, PTPN20, CEP126, PCSK4, TRPA1, CEP131, CMPK2, DCTD, HLX, SMYD5, NUDT15, DNM2, HELZ2, SECISBP2, CAMKMT, RPAP2,
PPP1R14A, GPR12, TRIM25, DNAJC11, RNASEH2B, MRPL17, MARCHF8, UEVLD, SGK1, GLRX, PERP, GOLGA4, MRC2, CLEC18A, FABP5, ZNF492, DNAJC17, SYT8, NSUN6, FMO1, ZNF691, SLC52A1, VRTN, CHRNA7, CDCA3,
SP2, CGB7, ZNHIT3, JMY, DCHS1, KANSL2, CLDN20, INPP5E, ZKSCAN5, EIF2AK4, ZNF594, TMTC2, KXD1, RNASE2, ERF, AGA, ADGRF2P, BRS3, GRM3, HECTD3, SBF1, PCDHB12, DSCAM, EIF4A1, YARS1,
HBE1, VCP, TRIML1, IL1RAP, CEACAM5, WDR45, FAM234B, SHBG, PIGS, ETF1, INPP5F, MANEAL, CTNNA1, SLC5A11, PTPN6, TTN, SPOCK1, RPUSD3, SYT12, IL17C, NWD1, MAP3K12, COG6, NECTIN1, CPAP,
HOXD3, ADAMTS3, H2AC7, B3GAT2, NPHP4, TRMT1L, HSPA8, GLRB, TPD52L1, MAIP1, PRLH, LOC440335, PIPOX, ZFP1, SAT2, VWA5B1, DPYSL4, FGFBP3, SPOP, VHLL, ASIC4, KRTAP10-9, GART, TTC38, TSPAN13,
SELENON, THBS1, WT1, ZNF417, RMC1, ADGRL1, ALPK1, EXOSC4, SLC10A4, ROPN1B, AP3M2, CATSPERQ, SYTL2, RHOBTB2, MARK2, F11, COA3, ARHGEF6, CAMSAP3, OGA, KMT5B, SLAMF1, SEZ6, PIMREG, BOD1,
SYNGR2, ANXA9, ZNF23, C1QC, DOCK10, URI1, ACP5, ACSF3, SRD5A1, CDK20, CMA1, GRIN2D, EMB, AHCY, NDUFA10, MGAT1, ISLR2, CYP3A5, AHSG, MAN2A1, NR1H2, BAX, ZAP70, CST6, SLC25A33,
HTN1, TSPAN7, RNF19B, EHF, DNAJC7, CYP11A1, ARG2, SERTAD1, PRPS1L1, TUB, CC2D1B, MBIP, MPHOSPH9, TBC1D10C, DNAJC13, NLRP12, OXCT2, CTXN3, SLC25A12, CDV3, NPEPPS, HMGXB4, PSG3, ACYP1, SPACA9,
ODAPH, SLC14A1, CORO1C, TP53I13, ABCA5, USP32, UNC5CL, FEM1B, MEOX2, EGFR, UQCRC1, BCL2L13, NEK1, SIX1, TMEM42, PLIN3, SEC22C, H4C16, FLT3LG, DRD2, SUPV3L1, TSLIG3B, GBP3, RBFOX2, DENND4A
